GO term: GMP biosynthetic process
Species: Caenorhabditis elegans
Database: Gene Ontology annotations
Description: The chemical reactions and pathways resulting in the formation of GMP, guanosine monophosphate.
Identifier: GO:0006177
Synonyms: GMP anabolism; GMP biosynthesis; GMP formation; GMP synthesis
Parent terms: is a purine ribonucleotide biosynthetic process; is a purine ribonucleoside monophosphate biosynthetic process; is a GMP metabolic process
Child terms with annotated genes: GMP salvage (1)
Aspect: biological process
Evidence codes: IBA biological aspect of ancestor; IEA electronic annotation

Genes annotated directly (2):
- T22D1.3 (CBS domain-containing protein;Inosine-5'-monophosphate dehydrogenase): involved in, IEA
- gmps-1 (putative GMP synthase): involved in, IEA; IBA

Further genes annotated to more specific terms (1):
hprt-1
